Transcription factor: ZNF655 (zinc finger protein 655)
Species: Homo sapiens
Database: TransmiR v3, ChIP-seq

Level 1: binding at a predicted promoter (1):
hsa-mir-12136

Level 2: binding at a promoter supported by high-throughput data (1):
hsa-mir-612
